CDC10 (Saccharomyces cerevisiae): relations recorded in curated interaction databases

CDC10 interacts with CCT3 (BioGRID) [PMID 18511909]; CCT6 (IntAct/BioGRID) [PMID 18511909, 19536198]; CCT8 (IntAct) [PMID 11805837]; CDC37 (IntAct/BioGRID) [PMID 16554755]; CDC42 (BioGRID) [PMID 11390675]; COQ9 (BioGRID) [PMID 28539364]; DSN1 (BioGRID) [PMID 21107429]; IDH2 (IntAct) [PMID 11805837]; MDH1 (IntAct) [PMID 16429126]; NAB2 (BioGRID) [PMID 19840948]; RAD53 (BioGRID) [PMID 17130285, 20489023]; SSA1 (IntAct) [PMID 19536198]; TIF1 (IntAct) [PMID 11805837]; UTP4 (IntAct/BioGRID) [PMID 11805837].